Organism: Homo sapiens
Source: Enrichr library Virus-Host PPI P-HIPSTer 2020
Set type: human proteins that interact, or are predicted to interact, with a virus or viral protein
Resource: http://phipster.org/

Genes (37):
- ARHGEF4 (Rho guanine nucleotide exchange factor 4)
- ATM (ATM serine/threonine kinase)
- BRCA1 (BRCA1 DNA repair associated)
- CD8A (CD8 subunit alpha)
- DNAJC10 (DnaJ heat shock protein family (Hsp40) member C10)
- DTX3L (deltex E3 ubiquitin ligase 3L)
- EGFR (epidermal growth factor receptor)
- ELAVL1 (ELAV like RNA binding protein 1)
- EZR (ezrin)
- FN1 (fibronectin 1)
- GRB2 (growth factor receptor bound protein 2)
- GSTP1 (glutathione S-transferase pi 1)
- MSN (moesin)
- PFAS (phosphoribosylformylglycinamidine synthase)
- RAD23B (RAD23 nucleotide excision repair protein B)
- RB1 (RB transcriptional corepressor 1)
- RBL1 (RB transcriptional corepressor like 1)
- RBL2 (RB transcriptional corepressor like 2)
- SFN (stratifin)
- SQSTM1 (sequestosome 1)
- SRC (SRC proto-oncogene, non-receptor tyrosine kinase)
- STAT1 (signal transducer and activator of transcription 1)
- STAT3 (signal transducer and activator of transcription 3)
- SUMO1 (small ubiquitin like modifier 1)
- SUMO2 (small ubiquitin like modifier 2)
- TP53 (tumor protein p53)
- TRIM28 (tripartite motif containing 28)
- UBC (ubiquitin C)
- UBD (ubiquitin like modifier D)
- VARS1 (valyl-tRNA synthetase 1)
- VCAM1 (vascular cell adhesion molecule 1)
- YWHAB (tyrosine 3-monooxygenase/tryptophan 5-monooxygenase activation protein beta)
- YWHAE (tyrosine 3-monooxygenase/tryptophan 5-monooxygenase activation protein epsilon)
- YWHAG (tyrosine 3-monooxygenase/tryptophan 5-monooxygenase activation protein gamma)
- YWHAH (tyrosine 3-monooxygenase/tryptophan 5-monooxygenase activation protein eta)
- YWHAQ (tyrosine 3-monooxygenase/tryptophan 5-monooxygenase activation protein theta)
- YWHAZ (tyrosine 3-monooxygenase/tryptophan 5-monooxygenase activation protein zeta)

Set: Human papillomavirus 109 E7 protein (gene: E7)
